Organism: Homo sapiens
Source: miEAA, miRWalk GO mature

microRNAs (14):
hsa-let-7b-5p hsa-miR-1-3p hsa-miR-125b-5p hsa-miR-1296-5p hsa-miR-130b-5p hsa-miR-16-5p hsa-miR-193b-3p hsa-miR-204-5p hsa-miR-23b-3p hsa-miR-30a-5p hsa-miR-335-5p hsa-miR-361-5p hsa-miR-92a-3p hsa-miR-93-3p

microRNA set: GO0030976 thiamine pyrophosphate binding
